ELF1_ENCODE
Homo sapiens, Enrichr library ENCODE and ChEA Consensus TFs from ChIP-X

Set type: target genes near binding peaks of a transcription factor in ChIP experiments

Genes (2483):
TRMU, INAFM1, SACM1L, CCDC191, AZI2, CCDC174, CTDP1, SCFD2, KIF9, SNAPC5, PCBP1-AS1, RPL18, TAF7, ZDHHC13, LOC143666, LYPLA2, MTRR, ZNF419, RUNDC1, COPB1, NOB1, MYBL1, KLHDC4, ZNF133, RNASEK-C17orf49,
PLOD3, ZNF813, TMEM101, ADPGK, ZNF169, FBXO7, RNF113A, MRPL1, SPHK2, TRAPPC10, TPRKB, PRMT7, ZMPSTE24, ZSCAN21, NPRL2, DDX59, PEX12, C19orf25, CWC25, EMC8, ZDHHC5, SCAMP1, SND1, BLOC1S5-TXNDC5, MIR611,
FANCD2, GUCD1, ZNF675, NHLRC3, INO80B-WBP1, TRPC4AP, ZNF337, RBM34, STX16, RPL36AL, DDA1, TSNARE1, SDHAF1, TMED2, CLPP, NARS1, USP8, CYREN, HNRNPF, COMMD6, SNORA71D, BIRC6, STX8, SNORA7A, COX15,
RAB4B, HYPK, TOMM7, MLYCD, ARPC4, DDX51, CLPTM1L, C8orf44, ZNF808, ZDHHC16, ZNF222, ZNF277, SNRNP200, GDAP2, GRK4, COMMD4, PHB2, CKS2, ARFIP1, OXNAD1, COQ10B, GTF2B, THADA, RAD1, RECQL5,
RPL21P28, SUDS3, ATG16L1, RNASEK, RBM8A, SYMPK, ZGPAT, KIF3B, DIS3, ZNF230, NOP14, SNRPC, RAD51AP1, PSMC2, JKAMP, SLC25A3, LONP2, TMEM102, BCAP31, E2F4, PLK4, SFT2D1, USPL1, CUL9, DBR1,
SNX14, ZNF18, UBXN2B, INCENP, BCL10, DIDO1, MRM1, UBXN8, REXO4, ZZEF1, NFKB1, ANAPC13, WWP2, DORIP1, TTC23, KLHL9, OPA1, TOR1A, EME1, UBQLN4, STARD3, VCPIP1, NTAN1, ING4, PGM2,
IBA57, BZW1, ARID3B, PIGM, SF3A1, AHSA1, SNIP1, ZNHIT1, THG1L, ZNF524, AP1M1, RAB6A, PIH1D1, USP36, GMPR2, CIAO2B, ARPC1B, NTAQ1, HDAC8, CNST, CDK5, NUP37, CLPTM1, PIP4K2C, PPP1R12C,
PNKD, CARS2, LTAP1, LOH12CR2, DDX23, PSMA6, CHMP2A, NOL8, SDHB, LYRM2, TADA3, ABCD4, ZNF92, DIS3L2, USP42, ZNF547, FBXL8, PPCDC, NUP35, MIR3928, ZNF837, GSTO1, TRNT1, NOP53, MRM2,
EXOSC3, MON1B, NFIA, PUS7L, RBM7, TMEM248, BAP1, ARIH1, C9orf72, MED8, TOPORS, POGZ, MAEA, SAMD15, COX4I1, RNU6ATAC, FIZ1, RPF1, ZBTB24, CSNK1G1, LOC100507462, HMGN5, MIMS1, RPS12, FBXW7,
SCRN3, NOA1, SPRTN, RHOT2, EXOC3-AS1, KIF14, NXT1, PYCR2, RPS10-NUDT3, AK3, ANAPC5, FNTA, TANGO6, SMG7, CPT2, CFAP298, PLEKHJ1, IER2, NSUN3, YKT6, GTF2H1, COQ9, GTF3C5, RSU1, MTMR9,
SBNO2, MTMR14, STOML1, KMT2D, LDAH, FAM219A, RBBP5, AKAP11, UPF2, C5orf63, SRFBP1, AFG1L, UQCC3, ZNF70, MORC2, KNTC1, EXOC5, LMAN2, MTIF3, SYT11, DCAF4, WASF1, ZNF142, STK11IP, ZNF655,
TTK, DGUOK, INO80B, EIF3I, MAPKAP1, SAP30BP, SEM1, TMEM94, CHERP, SNORD43, LOC100270804, GCC2, MSTO1, SF3B2, HARS1, VPS53, MRPL38, OTUB1, SHLD1, RAB5C, HIBCH, MOSPD3, FADD, MON2, ZNF845,
SLC35C1, DNAJB9, TMEM38A, LETMD1, MIF, DRG2, MEN1, PIKFYVE, KAT2B, EMC4, TOMM5, SLC35B3, LOC100133315, MYO9B, ZBTB17, MCL1, SMARCC2, EDEM3, NSUN2, POC1A, VPS33B, BFAR, DNAAF5, DDX55, KXD1,
C5orf22, RABL2B, ZNF619, KIF18B, BKGD, MTRF1, MTG2, ISY1-RAB43, MIR4453HG, POLR3A, RIMOC1, SF1, ZNF33A, PLA2G15, NDE1, RPS3A, SNU13, CHFR, CEP44, ZCCHC7, TMA7, SMUG1, MPZL3, MAP3K7, CPOX,
H1-4, TUBA1C, PHF7, RBL1, ZUP1, CSNK1A1, GALNT7, AQR, GDAP1, SEC31A, OSTM1, TAOK3, VPS72, SNORA3A, LETM1, CHURC1, ZNF160, MRPL54, INO80E, ARB2A, PTRH2, RPL4, ZKSCAN4, PRKCH, PTK2B,
RNF121, PLA2G6, CEP162, ZNF267, ZDHHC24, THAP2, TMEM11, APEH, KTI12, ANKS1A, YME1L1, CTTN, EIF4A1, UBE2D1, TAF10, RPN2, ATG12, TRAPPC12, SETD4, GID8, ASF1B, BORCS6, ZNF24, VIPAS39, MMUT,
FBXO25, DNAJB12, GOLGA3, BUD31, CCDC157, NUBPL, UBE2L3, LSG1, TOMM22, TRMT2A, ERMARD, SP3, LOC644961, ZNF816, TARS2, MCM3, METTL13, ZPR1, OSBPL7, TBC1D8, H2BC11, PCED1A, NBR2, KHDC4, ARV1,
SLC38A12, RPL12, RPL36A-HNRNPH2, LYSMD1, TTC17, FBXL4, PGAP3, VPS33A, INTS12, COX10, AP5M1, LMTK3, AKAP17A, SCRIB, WDR36, ATF6B, DOCK4, TMF1, GTPBP10, ZNF765, RTRAF, YJU2B, LOC554206, WDR3, ISG20L2,
C6orf89, ACTMAP, XPC, JDP2, NDUFB5, NDUFB9, PUS1, NOC4L, MYBBP1A, ZNF611, TAX1BP3, PDCD2, HNRNPUL2-BSCL2, SPATA4, UGP2, ADIPOR2, ZNF408, MRPL46, ZC3HC1, TOGARAM1, MTR, VPS8, DDX56, SMIM26, SLC61A1,
TTC1, NEDD8-MDP1, WRAP53, NFXL1, TOMM6, ZBED11, METTL18, HSPE1-MOB4, RAP2B, CDC40, SHC1, STAT2, CWF19L2, SP2, SEC23IP, ULK4, SLC35E1, ERCC6L2-AS1, KCTD18, COPE, DPY19L3, RPS19, PAFAH1B2, WDR83OS, GFM1,
PRKAB1, TMX2, SNRPA, LOC100287944, PDAP1, CYB5D2, CDK7, ZNF518A, TEN1, GAK, RPS27A, ZNF616, EMC3, ZNF436-AS1, ZNF256, ANKRD17, UQCR11, MFN1, TECPR1, SPR, MAN2C1, EIF2S1, LCMT2, TAF5, MIR4453,
DNTTIP1, RBM28, C2orf42, WASHC2C, CEP120, RPS11, LHPP, IWS1, BBS4, MTPN, ZDHHC14, SDAD1, RPL37, PEX2, NOL11, LOC100289495, WFDC3, MED23, E2F8, RUVBL1, NSMCE2, RPL32P3, RPL13A, WDPCP, SNRPG,
RNU4ATAC, ZSCAN16, MFAP3, PPIL4, HTRA2, BRMS1, PIGO, MCM4, CKS1B, CUL2, PSME3, TOMM40, ATP6V1E1, FEN1, HMOX2, CCT8, TTF1, ATG5, BCL2L12, DCAKD, PRKAG1, VMP1, DNAJB6, TMED3, TRMT112,
ANKRD13A, POLA1, UGGT2, GUF1, TMEM245, PPP1R35, MIPEP, LOC284632, RMND1, UFM1, LRRC28, PTPN1, WDR37, CHUK, ERV3-1, FSIP1, TMEM184C, PSMC1, TTI2, MIR4519, FANCI, ISY1, PIK3C3, RSPRY1, MICU2,
TAF2, TIMM13, RTTN, SNORD35B, PDCL3, NUDT5, TMX1, EXO1, ZNF500, ZFPL1, CIRSR, CDK17, LOC100507564, PEX26, TFG, ZCCHC10, IKBKE, ADCK1, PLEKHM1P1, DPH3, ZNF688, MAPDA, ZNF766, ST7L, MTHFD2L,
CSTF2T, CHMP6, IPPK, DYNLRB2, NUDT18, MRPS22, CDK13, PFDN5, PARS2, DYNC1I2, BORCS5, DNAJA1, MRPS11, AGBL3, CCDC61, ELAC2, PRIM2, FRRS1, TNPO3, SSBP1, DIAPH1, SDHAF2, TIGD4, MYL12B, SDHD,
C1orf74, ASCC2, CPNE1, AIDA, CDC42, HROB, SCARNA2, TOP3A, PARP4, LRTOMT, AARSD1, ZNF321P, RPS10, ZNF112, ARHGDIA, MRPS31, STK4, ZC3H3, MLEC, BAD, YJU2, TSLIG1, AP3S2, UTP14A, MKKS,
TAB3, ZNF815P, CBR4, ZNF557, PIGG, MFAP1, TLN1, AATF, ZDHHC21, MCM7, SUPT16H, DNAAF10, SNORD15A, TRMT10B, DROSHA, TSTD2, ZNF622, ZNF302, ABRAXAS2, THEM4, IQCH, SLC25A16, TFPT, CCDC85B, UHRF2,
BRIX1, CES2, ZNF397, SLC39A11, NDUFAF8, SEC14L1, PMM2, PPCS, COG8, STX10, UBAP2L, RAB1A, ID3, QTRT2, TMEM115, PTRH1, RPS3, TCP1, KATNB1, BPGM, ATG4B, SUPT5H, ITFG1, COASY, RANBP1,
ZNF33B, TRAPPC14, BNIP1, PSMD12, ECHDC1, NBR1, PRPF4, SYS1, WDR87, ACTR6, PIGN, UFC1, USP16, PPP3R1, ERCC3, AVL9, LEPR, UBA52, MIR2861, TM9SF4, ZKSCAN1, KIAA2013, FBXO36, CDKAL1, SLC5A6,
NUMA1, CARF, ALG10, LOC100268168, TMEM230, GPS2, YRDC, TMEM9B, ZNF593, MRPS23, COPG1, MIR4426, TUT7, MRPL10, GPR108, C18orf32, CHMP3, SMCR8, SEC22B, HAUS8, IMPA1, PDCD6IP, SAMD10, CSTF2, SRBD1,
CD46, RNF168, PRORP, EIF3F, G6PC3, RFT1, CHCHD5, ZNF787, EIF2A, ZNF546, CORO1B, KICS2, NOP10, CAPN10, CDKL3, MVB12A, PPID, RABEP2, DNAAF19, SNORA21, TPR, ZNF333, KIF27, FBXO31, SHKBP1,
NOL6, POLD4, ZNF394, GTF2E1, ZNF34, CUTC, MRPL18, CCDC90B, ZNF175, ZNF221, MEF2A, ATG3, ZNF181, DPP3, UNC50, SHOC2, CLINT1, INVS, SPTLC1, TBC1D22A, OXLD1, FRG1BP, CLN3, FAM120B, NUP88,
RAD51, ZNF629, CGGBP1, SLC7A6OS, CYB561D1, RSRC1, ERI2, WDR12, PSMB7, LOC100379224, ZNF81, R3HCC1L, ZNF223, POC5, MED18, MFSD6, GTF2A1, RBM3, UBP1, IGBP1, ACAD10, PIGC, TRIM4, STEEP1, COMMD5,
PRKDC, IKBKB, FBXO33, LOC100506207, WASHC3, IFT74, GTSE1-DT, POLR1C, CD2BP2, PPP4R3B, NOP16, ZNF678, ATP5PF, DPY19L4, ZBTB47, PPP1R21, TRPT1, LENG1, RAB18, JUNB, ZNF778, ZNF460, MRPS33, M6PR, RRP8,
ZNF284, AAMP, NAA20, TFIP11, RPL23AP7, PHKG2, ADAT1, CTTNBP2NL, RRN3, ZSCAN25, TMEM260, RPL21, MIR3656, VPS13B, FAAP24, N4BP2L2, RFWD3, KCTD20, PLGRKT, DTYMK, B3GAT3, ILF3, TRAPPC8, SHQ1, ELAC1,
ZFP14, RPL17, ERP44, SEL1L, ACTR3, TAF1, CCDC9, UBE3B, CXXC1, C8orf76, DENND6B, ZNF211, UNC45A, SPTY2D1, KLHL20, CNOT10, UBXN4, DHX33, SNRPB2, TPRN, BANF1, PDE12, CCDC50, LPXN, DHX8,
PIGW, GLYCTK, ATP7A, MAN2B2, PTPN2, LOC100506844, FIRRM, GMFB, NEDD8, SELENOH, EMG1, IPO13, ZNF451, TMEM161B, PRPF6, CLHC1, H2AC11, BAG1, ZNF551, PSMD10, SEC24A, RCC1, RPL32, SNX1, PSMA4,
GANC, ZNF180, CEP164, SNHG3, XPO7, MIR484, STAMBP, EBNA1BP2, FMO4, TBC1D25, CFAP61, LIG4, STK35, APRT, KRIT1, CCNDBP1, SLC35B4, CATSPERG, C5orf34, FAM111A, ZCRB1, ZC3H10, SRPRA, HSD11B1L, POLR3D,
CCNL2, SF3A2, HAX1, TP53, ZNF384, SUB1, MRE11, GNAI3, MTFP1, INTS3, PEX16, NUP214, PLPP6, PXT1, ARPC3, CANX, ZNF697, RLIG1, AGGF1, POLQ, PIGH, VPS16, TRADD, NUF2, NUDCD3,
SP100, EMC7, LMBRD2, TOB1, CASC2, CFAP52, DDX49, MCM5, TMEM258, SMAP1, ANKRD42, PRPF31, ZNF791, RNF6, SART1, ZNF174, TTC9C, MTCH1, ASTE1, RGS5, GHDC, GSTK1, DNLZ, ZNF816-ZNF321P, MDM4,
IRF3, NUDT13, BBIP1, PRMT6, RPL6, UBL7, NOXA1, BACC1, SLC35A5, FZR1, TOPBP1, CCNB1IP1, EME2, EMC6, NME7, TCP11L2, MASTL, TRAPPC2, RAB11B, ETF1, CLEC16A, PSME3IP1, TXN2, COPS9, HPF1,
UBE4A, MSANTD4, GABPB2, ABCD1, SASS6, TBC1D2, PARP14, GPAA1, PDSS1, COX8A, YWHAB, KLHL28, TTC16, DXO, MICOS10, DDX19B, TAF11, DEDD, FKBP1A-SDCBP2, C19orf44, RPL29, G2E3, ZNF646, ZNF473, TRIP4,
PCBP1, WDR75, OBI1, SEC11A, ARMC1, LARP7, MED6, DPP9, TMUB2, C2CD3, DNAI1, ZNF195, VPS11, EXD3, IRF2BP2, TMEM62, SNF8, GATAD1, C4orf46, TERF2, CLTA, TWF1, MAFK, CLPX, UTP23,
NBAS, RAMAC, DPP8, PARN, CIAO3, TCEANC2, PASK, FBH1, TINF2, AP5Z1, TRAPPC4, TUSC2, ZFYVE27, ZNF689, AP3B1, WASF2, KLHL18, CCDC77, RACGAP1, CDC45, GTF2A2, POLR2C, ZNF225, WDR89, MRPL50,
EFCAB14, UBOX5, DHX34, ZNF416, SMARCD2, TBCK, C19orf53, TRAF6, ZFYVE16, EXOSC4, PGS1, PHF5A, TTC14, FBXO32, MOB4, WWOX, ORAI3, BBS10, MIR1281, SETDB1, NUP153, HNRNPUL1, GON7, GEMIN8P4, CREBZF,
ZNHIT2, PCYT1A, HIKESHI, RCE1, NHP2, DDOST, ZNF430, THAP5, CPSF7, DNAJB14, RPL3, RETSAT, DCTN6, INPP5B, ERBB2, UTP3, PIK3CA, LOC100288842, FICD, PPP1R12B, SKIC8, FOXRED1, TRMT2B, RPS26, ZNF326,
ASAH1, ZNF335, SEPTIN10, WDHD1, SMG7-AS1, STAM2, ZNF846, PTBP1, ZNF251, PICK1, BLOC1S3, DDIT3, TMCO1, TRIM25, TDG, TMBIM4, LRRCC1, DTNBP1, ZNF485, YIPF2, MKNK1, NICN1, BRAP, ARMC5, ITCH,
GPN1, GTSE1, TMEM198B, PSMD4, NXT2, ARF4, ZNF197, TMEM223, NEK11, MTIF2, ATAD3A, ATG4C, ABT1, NAA38, RPL19, RHBDD2, IPO8, VPS37C, MIR3153, MYL12A, FAM32A, C2orf76, RBBP4, EAF1, RSBN1,
NCOA2, BECN1, CEP152, STK40, PNPLA4, SNHG20, INTS9, CHCHD2, RABEPK, NOP2, B3GALT6, MROH8, LSM5, PLBD2, KRABD5, GTPBP4, MAP3K11, WDR11, MOCS3, NFATC2IP, HSPD1, TRMT10A, TUBGCP4, GAPVD1, SERINC4,
ZSWIM3, C3orf38, WBP1L, SNORD58B, SF3B5, CCDC159, SLC25A32, RPL13AP5, PPIL2, NDUFS1, ZC3H15, CEP55, GOSR2, RPS6KB2, FLAD1, COA6, EIPR1, RPS27, PHRF1, FOXA3, ZKSCAN2, TRIP12, RAB2B, ARRDC2, TOR1AIP1,
TRIM11, NDC80, ZFAND2A, TMEM203, PSMD14, ACTR2, GAR1, CD63, ATRAID, TSG101, FBXL12, RPL30, TUG1, LAMTOR5, KIF2A, SMG5, NTHL1, ZNF227, NMT1, HNRNPA1L2, CRADD, GTF3C2, TGDS, ZNF594, VPS26C,
AKIRIN2, ZNF512, ARL16, CEBPZ, ZMYND12, RPS6, RMC1, H4C8, TRUB1, MRPL53, WDR74, PRR14L, PMM1, NKAP, ABCB8, KRT10-AS1, THAP4, TBK1, AP3D1, RASSF7, WDR43, NAXD, PPP2R5E, PPP4C, GNPTG,
GSPT1, TTC13, MRPL27, PGBD4, BCL2L2, METTL6, B3GALT4, ZNF569, UBR7, CACYBP, FBXW2, RPL7L1, ZNF182, TPP2, NAPG, LINC00652, ZNF528, CCDC51, SPG21, RPAP1, IRAK4, ODR4, ZNF410, XPOT, ALKBH8,
TBP, FYRD1, EXOSC1, SNRPA1, DEPDC5, SLC25A44, MRPL24, IDH3B, PCDH12, SZT2, RPS14, NME3, ABCA15P, SNX3, PLEKHA8P1, MUL1, TMEM208, CENPL, TRAPPC6A, PNO1, ALG14, ZNF432, ZMAT2, IMP4, APBA3,
MDH2, PLAA, ATP5MJ, MED19, HPS5, NSUN5, CNPY3, TENT2, XRCC4, SCAND2P, NAGLU, DARS2, DBT, RARS2, MORN1, MINDY3, ZNF600, CRB3, TMEM59, DPAGT1, MYO19, RNMT, ACOX1, COX16, DFFA,
UCHL5, FDPS, SECISBP2, RPS4X, TMEM127, CREB3, RPLP2, PPP2R3C, RPL26L1, CCZ1, AP2M1, TIPRL, LRIF1, TMEM87A, SAP30L, GARS1, ZNF26, CEP63, TMEM33, NR1H2, VMA12, ZNF708, TMEM79, CDK11A, WDR5B,
AGBL2, ZNF234, SYNRG, GNL3L, PURB, ANO6, MIR638, CCNH, CDCA5, RSRC2, FBXL9P, LOC644656, ADAM10, LLPH, FBXO8, C3orf18, HELB, KDM5A, STXBP5, TSSK6, ZNF525, UXT, NUDT1, ZNF266, TUBGCP3,
ODF2, LOC642236, ARHGAP1, SLC66A3, MARK2, KCTD5, DCAF5, OGFOD2, SLC30A6, ANAPC4, BLZF1, SSR3, EIF6, C11orf71, NR4A2, MRPS34, LOC100289511, LENG8, RTCA, NIP7, JOSD2, RNGTT, TFB2M, NARF, LAMP1,
NDUFA1, ANXA4, SNRPD3, SRRT, TXNL4B, EIF2B1, ERVK13-1, ARPC1A, VCPKMT, TM9SF1, SLC35F5, KNOP1, ZNF283, ZC3H18, AP1S2, BCS1L, SFT2D2, PIGB, COG2, AP4E1, DPH2, CWF19L1, GMPPA, IQCK, FAM222A,
CYP20A1, ZNF621, ZNF155, ZNF850, DELE1, UTP25, CENPC, ZNF599, GALK2, DHFR2, ATP6V1D, DERL1, BIRC2, ODAD4, FASTKD4, RAD51L3-RFFL, NCLN, GRWD1, GLE1, RPA2, TSSC4, ZFC3H1, ZNF446, APMAP, PSMD7,
WDR1, RBM12, POLDIP2, UTS2B, SF3B6, MZT1, UBR1, ATP1A1-AS1, SUGP1, SLC25A1, BLOC1S6, AHCYL2, LOC100287015, TBC1D10A, ZNF570, FASTKD1, EIF1B, ACO2, MICOS13, COPS7A, MIR320A, PPP1R7, AAK1, SSR2, RNF181,
RNU11, C9orf78, NDUFA13, HPS6, VPS39, TMEM192, RAD18, ZNF585A, UFD1, TANGO2, MRPL47, EP300, HPS3, EIF4E2, ATG7, STYXL1, ZNF107, ATP13A1, FKBP1A, ANGEL2, CTSO, POLR3C, ADPRM, DNM2, PLPBP,
INTS1, C8orf44-SGK3, MRPL30, HEATR1, PPHLN1, THAP1, CALR3, AP3S1, RCAN1, MIR659, CREBRF, DBI, RBM22, LRRC46, LSM3, LEMD2, RCHY1, RIC8B, PROSER1, ANKRD11, PNPT1, TOX4, MCPH1, DARS1, CDC123,
LIN37, SIRT7, ATXN7L3B, RPS5, BORA, PAXBP1-AS1, TRMT11, PIP4P1, ZNF747, LAS1L, RAD51D, MED4, TMEM205, LOC81691, FPGS, ZNF490, PET100, GRM1, TPK1, TMEM167B, ZNF331, SF3B4, MCTS1, TXNDC17, LOC100507373,
EPN1, NIF3L1, NAT9, DAZAP2, MCRS1, AAR2, GFM2, TMEM186, SH2B1, EXOC4, APEX2, TPD52L2, EEF1B2, CCAR2, COPA, PHF23, SNTB2, SMIM7, RER1, RANGAP1, VTI1B, FNDC8, GALE, PSMB1, SNX19,
LRRC59, RPGR, GEMIN8, FDFT1, CFAP57, NOL12, TOP3B, WASHC5, IRF2, PHKB, RAPGEF6, AMN1, SOCS4, UQCRC2, LOC728613, FAM204A, ZBED8L, NACC1, LEPROTL1, RSPH1, COMMD10, GABPA, THOC5, TSC2, GCC1,
TMEM39A, CCDC28A, ZNF148, LCMT1, EIF3D, DCPH1, STPG2, VPS41, DNAJA3, BAZ1A, METTL3, ZNF235, FCF1, PFKM, METTL8, GSTZ1, HELQ, ERH, DDX47, PPIL3, RAB11FIP2, STX16-NPEPL1, PRDX5, MED11, MTFR2,
SLX4IP, NLK, NRAS, DCAF17, LUZP6, GOLT1B, MAP1LC3B, AXDND1, HSPE1, USE1, INO80C, SLC35A2, USP11, ZNF579, DDX18, ZNF548, WDR4, MAGOH, TAF1D, NDUFAF1, DPM1, ITFG2, C6orf52, IP6K2, SLC25A38,
KIF23, CRTC2, LOC728323, PAAF1, BAHD1, WDR55, FAM174C, SLC25A4, HMBOX1, FAM50B, SLC25A14, RPIA, ZNF684, EXOSC9, ERCC5, MGAT2, CCDC126, SIRT2, SLX9, NUDT22, HARBI1, PRXL2A, RPL26, EIF3H, GSTCD,
PFN1, TBC1D14, SLC1A5, SMIM15, CPAP, RPE, PYROXD1, RPS25, MRPL44, RAB5A, RNPC3, USP6NL, ZNF623, COPS2, LINC00265, ZNF687, TMEM179B, BCLAF1, SYS1-DBNDD2, SERGEF, POLR2K, GRPEL2, DR1, RPL23, SEC24C,
PHF11, OTUD5, AAGAB, MTMR4, CSTF1, ATG13, AKIRIN1, GEN1, SPRED2, NADSYN1, MIEN1, CHORDC1, PARP3, FASTKD3, TMEM234, POLR2M, SNRPB, RPL34, RBM45, SDSL, MIR3960, CLASP1, MARF1, ZNF670-ZNF695, TMEM167A,
FUCA2, IFT70B, ZNF79, SLC39A9, ENY2, DCLRE1B, TIAL1, ZKSCAN5, QNG1, LOC100131564, PCNP, MANBAL, TMED8, SFT2D3, AGL, GDE1, ZNF317, RABL3, NUDT15, PPP2R1A, ZNF224, UFL1, MKRN1, SLIRP, HARS2,
ANKRD49, CDK6, APTX, FIBP, SEC23B, ERCC6L2, MED15, SMC6, COA8, ELMOD3, SEC61G, GABARAP, ING2, VTI1A, ERLIN2, ASB16-AS1, RPL41, HEMK1, ANKRD16, URM1, MCAT, COA4, DYNC2I2, SYF2, ITGB1,
CEP89, RPL27A, C1orf220, COPZ1, ZNF436, RAD50, MIR1539, CHM, GPATCH1, ADSS2, SLC35A3, NSUN6, LINC01547, ZKSCAN3, TATDN1, COG7, C5orf15, RNASEH1, SCFD1, UBR2, PPME1, ETFDH, POLR2B, SLBP, JAGN1,
CAP1, AAAS, C11ORF48, NOL10, FANCF, TM2D3, EXOC3, XAB2, STRN, BMS1, PIGT, COX5B, TRAF7, EFTUD2, SRSF5, DDX27, SRSF8, ARFRP1, ZNF431, ERBIN, ANAPC15, YBEY, C9orf43, DNAH7, MEIS1,
PCNX3, LRSAM1, EXOC2, TSR3, L3HYPDH, ACBD5, RPS16, TP53RK, SLC67A1-AS, RPAIN, POP4, ZNF530, RO60, DPM2, HSPA8, PCOTH, TMEM87B, MAGOHB, SOWAHC, LOC100505549, HIGD2A, PRMT3, RUSF1, ZNF264, DNAJC14,
SNORD60, KIAA0753, PABPC1, ZFP91-CNTF, NCSTN, CARS1, ZNF461, INTS4, SERP1, COG3, C1D, ZSWIM6, ELP3, PAK1IP1, CCDC137, DBF4B, ZSWIM8, CBLL1, UBXN1, PLXNB2, EIF3L, SPACA5, EXOC8, EIF1AD, DHX37,
COQ8B, NOSIP, ACTN3, TBL3, CYB561D2, ZFP91, CLN5, TEPSIN, CDIN1, SERINC5, PGK1, TIMMDC1, H4C3, SLC38A10, PLEKHG2, SRD5A1, HSPH1, BIN3, PDPK1, ZSCAN29, C1orf122, SCAMP2, ANKIB1, DUSP28, ATP6V0D1,
DCAF1, WIPF2, FSAF1, HDAC10, PHF8, RMDN1, METTL25B, CNDP2, KYAT1, CSNK2A2, DAPK3, SNRPD1, CSNK1G3, ALG10B, PIBF1, MOB1A, ORC3, EXOSC6, TIMM8B, TPI1P2, HPS1, RTF2, HNRNPUL2, STK36, ZDHHC6,
POMP, ZNF572, PUM3, RBL2, PSMB3, AURKAIP1, AREL1, PPP6C, ENOX2, TMEM41B, ID2, ALDH16A1, NUDCD1, LOC646626, SDF2, MED10, BNIP3L, AP1G2, NFYA, ACOX3, SNORD101, MIR4258, EXOC3L1, RRP9, RPL38,
YIPF4, SMIM12, UBALD1, ETV6, SCAMP3, YDJC, ITGB3BP, MCM8, CIAO1, MGC72080, ZNF189, CHMP1B, RNH1, MTTP, PRP4K, ARL8B, AOPEP, MARS1, ZNF350, VPS4B, GPATCH4, WRAP73, DCAF13, RELCH, SPATA33,
APH1A, ATF6, PSMA5, CHMP5, EIF3M, TEX22, EXOC1, ZNF100, GATAD2A, ELL, DHX38, TEN1-CDK3, METTL4, DCAF11, RB1CC1, TTF2, SPNS1, PLEKHA1, NMRAL1, TARS1, BOD1L1, COA5, OARD1, STK25, DET1,
NR2C2AP, MTERF1, MDH1, AP2B1, HIGD2B, TRMT44, EIF5A2, RPL27, FASTKD5, H2BC5, MORC3, USF1, ZNF669, ZNF417, CIB1, SF3A3, ANKRD10, LARS1, SLC9A8, DNAJC2, TRMT1, WDFY2, SRA1, PRCC, SUGT1,
BRCA2, INPP5K, ZNF480, OTULIN, SZRD1, UGGT1, SLC9B1, CENPP, FBXO46, RNF20, SDF4, CHMP4B, MPHOSPH8, ZSCAN32, TACO1, MITD1, FBXO38, IQGAP3, MFSD1, MIR4716, TMEM160, SRSF4, ZNF343, BORCS7-ASMT, AUP1,
MTRF1L, SENP1, MED28, RNPS1, PDF, ARK2N, SIPA1L3, SRP19, EIF2B5, FAM76B, ZGRF1, CYBC1, POLE3, LTO1, DYNLT2, BROX, MED30, TASOR, CTU1, TIMM10, DHPS, SLC4A2, XRCC5, GSK3A, RECQL,
RABL2A, BCL2L2-PABPN1, RIOK3, SH3BGRL, PRKAR1B, CCDC97, SREK1, ATG4A, SART3, ZNF324, CCDC121, ARID4A, IREB2, PDCD6, PTPN11, VMA22, TBPL1, OFD1, VPS25, CCDC117, COX7C, MCM3AP, HIRIP3, USP20, RRS1,
GNPAT, FAM53B, TMEM209, SNORD58A, SKP2, XRCC2, GHITM, YIPF1, KDM5C, FUNDC1, RPS7, KCTD10, RNASEH2B, ZNF680, CDK11B, THAP6, SCO1, TRIM35, DHDDS, MRPS18C, UBL5, VAC14, TAF1A, RNF38, VIRMA,
JTB, ZNF268, ZDHHC12, LOC100506713, MIR3175, KCTD13, STIL, CLP1, ITPA, TIMM29, MRPS16, SPTLC2, PGAM5, ZNF724, D2HGDH, AP4M1, ERI1, ARPC4-TTLL3, PPP1R9B, ZNF143, SCYL3, MPDU1, ARL6, CHMP4A, SPPL2A,
TRMT6, UVRAG, ATP2B4, RPL31, GIT2, SP110, SUPT4H1, PSMA3-AS1, RAB4B-EGLN2, ASXL2, NUBP1, NFKBIB, ZNF668, PARPBP, ARHGEF18, TAF12, ALAD, WDR24, TRIM38, FAM168A, ZRANB2, PSMG3, G6PD, PHTF1, GTF3C3,
MAU2, TBCEL, MIR4781, TGOLN2, KLHL2, TSR2, EEA1, CHMP1A, VRK3, ITPKC, PPP1R15B, TMEM128, ZNF670, ZNF552, DDX21, MEIS2, ZWILCH, RPS27L, DMAC1, GGA1, ARMH3, CHURC1-FNTB, TMX2-CTNND1, CIDECP1, SLC35A1,
USP3, TRNAU1AP, RPL11, ZFP62, OS9, SLC25A53, GTF2H3, MIS18BP1, NFKB2, SNRPE, POLR1B, UBXN6, FRG1, ABHD13, POMT2, ELMOD2, SCNM1, RBSN, LOC100130950, IFT46, METTL14, MAK16, COX14, VPS18, ETAA1,
CCP110, CIAPIN1, SLU7, ATP6V1H, ZSCAN9, ARHGAP12, AIMP1, RNF185, CDK9, TIGD1, C1orf52, ZSCAN20, ACOT8, EFCAB7, SLC38A9, WASH2P, DDX39B, CFL1, ARL2BP, DMTF1, LMNTD2, IFT140, LRRC8A, FAM114A2, SCARNA16,
LEPROT, GDPGP1, ERICH1, PSMD8, RBM19, DIABLO, GOLGA5, PEX6, SUPT3H, GPATCH8, DCLRE1C, RPS19BP1, ZBTB6, ARL5B, MRPL52, CPEB4, LOC148413, CFAP410, UEVLD, ATR, CAPZA1, INIP, STXBP2, RPL17-C18orf32, NAA35,
ALKBH1, H2AC6, CASP8, PABIR2, YTHDF2, CTNNBL1, AURKA, TM2D1, SCAND1, BLTP2, LTN1, ASPSCR1, MED7, MPPE1, RPL36A, TRAPPC2B, TM9SF2, AKAP10, SNRNP70, FDXR, ZW10, NDC1, NSA2, ISCU, ARHGEF1,
CEP57, EFCAB11, RNF25, DENR, APPL2, NDUFAF7, ZNF761, TERC, C22orf46P, TRMO, SUPT6H, NDOR1, YIPF3, MIR4638, NPC1, ZNF45, DBNL, ZNF721, ZNF43, MIR4754, CRCP, ZNF226, PCM1, TMEM222, TAF1C,
TRIM41, CENPQ, BRCA1, EAPP, OMA1, BAG5, MAPK1IP1L, EDEM2, GPR137, DHX36, ZNF140, AP4B1, FERRY3, OPA3, RPS15, LAMTOR2, H2BC4, KBTBD6, NOC3L, CIAO2A, HSBP1, MIR4727, NABP2, ZNHIT6, NCBP2,
CYB5R4, MICOS10-NBL1, MGAT1, RPL22L1, ZNF701, MIR153-1, LRRC47, VTA1, SYNJ1, TRMT13, SGO2, SPAST, U2AF2, CLTC, BLOC1S5, NUP42, CDC26, GPATCH2L, EIF2AK3, IDH3A, PIK3R1, SNORD18A, CCDC71, SLC25A46, FBXW9,
MRPL28, PRDM4, ZNF273, ZFAND3, TTC27, TUBGCP6, RNF10, ILK, BORCS7, HAUS6, PRRG2, NCBP1, LMNB2, ZNF841, HGS, ZFYVE1, USF3, CCNT1, RNF4, SMARCAD1, ZNF202, RAB2A, GPR155, GOLGB1, LOC389247,
ZC3H13, TDP1, HIPK1, ZNHIT3, RNF115, CEP76, PWP1, TMEM175
